penile benign neoplasm
Xenopus tropicalis, Alliance of Genome Resources disease annotations

Identifier: DOID:11624
Parent terms: is a male reproductive organ benign neoplasm; is a Penile Neoplasms
Evidence codes: IEA electronic annotation

Associated genes (3):
- ccnd1 (cyclin D1): marker via orthology, IEA based on CCND1 (Hsa)
- ptges (prostaglandin E synthase): marker via orthology, IEA based on PTGES (Hsa)
- top2a (DNA topoisomerase II alpha): marker via orthology, IEA based on TOP2A (Hsa)
